# PD227384

Organism: Homo sapiens
Source: Probes & Drugs

Targets (9):
- ALDH1A1 (aldehyde dehydrogenase 1 family member A1): biochemical pActivity 4.4
- IMPA1 (inositol monophosphatase 1): biochemical pActivity 4.55
- KDM4E (lysine demethylase 4E): biochemical pActivity 4.6
- MAPT (microtubule associated protein tau): biochemical pActivity 5.05
- NPC1 (NPC intracellular cholesterol transporter 1): biochemical pActivity 6.25
- NPSR1 (neuropeptide S receptor 1): biochemical pActivity 4.6
- RAB9A (RAB9A, member RAS oncogene family): biochemical pActivity 6.3
- RXFP1 (relaxin family peptide receptor 1): biochemical pActivity 4.4
- SMN1 (survival of motor neuron 1, telomeric): biochemical pActivity 4.95
